U2OS_BONE
Homo sapiens, Harmonizome dataset CCLE Cell Line Proteomics

Osteosarcoma cell line (Cancer Cell Line Encyclopedia)

Link: https://depmap.org/portal/cell_line/U2OS_BONE
Set type: cell line
Association: gene-cell line associations by differential expression of genes across cell lines
Measurement: protein expression by mass spectrometry

Genes (324):
TGFBR2, RNF130, TRNAU1AP, MAFG, LHPP, TTC19, MAPT, FDX1, COL17A1, ZNF516, TMUB1, PTDSS1, GTF2F2, UBQLN3, DACH1, ST3GAL1, ZNHIT1, TCEAL3, VAMP8, MRPL16, S100A6, PI3, CCDC126, ITGB8, RPS20,
MYO9A, PADI2, GLRX, TAOK2, BMP1, TROAP, TPPP3, RUSF1, TBCB, RNF149, UCHL3, ABITRAM, LMBRD1, RAB17, VIRMA, S100A4, TES, TCF3, CD99L2, HK1, SFT2D2, LRIG2, ANKK1, ACBD6, USP38,
BRD2, KYAT1, RECK, GTF2F1, WDR12, CT45A5, TPCN1, PSMA2, VSNL1, EPB41L1, FSD1, ME3, AP4B1, MMP1, NSUN2, PRPF6, ACTG1, PLOD3, SLC30A6, ICAM2, TFDP1, ADAM10, MRPL55, MYL9, DENND4A,
MCM6, AP3M2, PDE3B, CYTH3, PTCD2, SEL1L3, PPP2R3A, HNMT, SNAP91, SON, CDIPT, ATAD1, CTPS1, PAGR1, TAGLN3, BCHE, MCM4, DGCR8, KIFC1, DHX34, XIAP, NAP1L1, YRDC, SLC16A2, SRP9,
RBMS3, LIMK1, PGM5, LIAT1, NR2C2AP, ZER1, TPM3, SGCE, ATP8B1, SSH1, CYFIP2, PODXL2, MLLT6, EMG1, UROS, RNF2, DSP, MDM2, ACTR5, IMPA1, LEMD2, PPIP5K1, HMGXB4, NOL7, FRMD8,
PALMD, STEEP1, CCDC117, GPR107, ECE1, JPH2, DHX15, DKK3, LMO7, SCAMP2, CDC42BPG, TCF7L2, SDHAF4, GRHL2, SQSTM1, TFPT, WDR24, BNIP3, ITGAV, TNFRSF21, UNC45A, HEXIM2, LGALS8, ZNF219, CLIC3,
MRE11, RABL3, ZC3H10, BAD, COLGALT1, INTS8, MYH3, UQCC2, MAP3K5, IFIH1, GDI1, ANP32A, ANKIB1, HOMER2, PCGF2, RGP1, EMC1, TMEM214, PAK2, BGN, SSU72, PCCB, ASPM, HLA-B, AMZ2,
SYBU, GCC1, PPIL3, SAFB2, CLASP1, KAZN, DKC1, JADE2, HBA1, LYPLAL1, CLDND1, PHACTR2, TRIM33, GBP1, NSUN5, CHMP4A, CDR2L, RAB9B, GTSF1, CPSF7, NFYC, CLDN6, TARBP2, RAB1B, IMPDH1,
PPP1CB, FASTKD3, CTDSPL2, MAST2, DECR2, HPS5, PPDPF, PQBP1, FNBP1L, RRP12, MAP7D3, STON1, TRIOBP, PFKL, RHOC, IKZF3, KLHL20, APOO, LRATD2, GDPGP1, R3HDM4, HLA-DRB1, DDX3X, RNF14, PSAP,
CPNE8, TBCA, ZYX, ZNF185, RPL9, PIK3CB, GALNT3, GATAD2A, CLUH, PPM1G, PNO1, REL, PYM1, LIN7A, SNX6, FLVCR1, RER1, PASK, TLE4, PPIP5K2, NANP, LETM1, PUS7, BORCS5, RAB18,
ZSCAN26, HEXB, COMMD7, TICRR, STIM1, RNF41, STAU2, RNF138, BLMH, HERPUD2, ULBP3, MMP2, TOR1A, KIF5A, RUVBL1, PHF12, MTG1, MRPS7, KANK2, WDR73, RAB21, NELL2, F11R, HPCAL1, VKORC1L1,
PNPO, CCS, ERP44, RBM26, BACH1, RFXAP, DNM2, CDCA7, GRHPR, RBM18, INO80B, MTERF3, CC2D1B, SLC25A33, AFDN, ADAT1, SRSF9, CCDC82, GTF2H5, MISO1, USP8, B4GALT3, STAMBP, BLTP3A, INTS12,
PLCB3, PTPN7, KIAA0319L, ARMC6, NUP54, NANS, GTF3C2, RNPEP, CTBP2, RSBN1L, CDK1, MAP3K20, PCMT1, CACUL1, NRBP2, ZNF346, TRAPPC12, WDR37, CDK2, CCDC134, OS9, MTFR1, C1orf122, YIPF1
